Organism: Candida parapsilosis CDC317
Source: Gene Ontology annotations
Aspect: biological process
Evidence codes: IEA electronic annotation

Genes annotated directly (2):
- CPAR2_102190 (uncharacterized protein): acts upstream of or within, IEA
- HDA1 (histone deacetylase): acts upstream of or within, IEA

GO term: rDNA heterochromatin formation
The formation of heterochromatin at ribosomal DNA, characterized by the modified histone H3K9me3.
Identifier: GO:0000183
Synonyms: rDNA heterochromatin assembly
Parent terms: is a facultative heterochromatin formation; part of nucleolar chromatin organization
